Organism: Mus musculus
Source: Gene Ontology annotations
Aspect: biological process
Evidence codes: IMP mutant phenotype

Genes annotated directly (1):
- Slc39a9 (solute carrier family 39 (zinc transporter), member 9): involved in, IMP PMID:26208885

Further genes annotated to more specific terms (1):
Sirt1

GO term: regulation of cellular response to testosterone stimulus
Any process that modulates the frequency, rate or extent of cellular response to testosterone stimulus.
Identifier: GO:2000654
Parent terms: is a regulation of response to stimulus; is a regulation of cellular process
Regulates: regulates cellular response to testosterone stimulus
Child terms with annotated genes: negative regulation of cellular response to testosterone stimulus (1)
